spindle microtubule
Homo sapiens, miEAA, miRPathDB GO Cellular component mature

microRNAs (5):
hsa-miR-519c-3p, hsa-miR-1-3p, hsa-miR-519a-3p, hsa-let-7c-3p, hsa-miR-519b-3p
